migrasome
Homo sapiens, Gene Ontology annotations

A vesicular organelle that forms on retraction fibers behind migrating cells and mediates the release of cytoplasmic contents during cell migration.

Identifier: GO:0140494
Parent terms: is a intracellular membrane-bounded organelle
Aspect: cellular component
Evidence codes: IBA biological aspect of ancestor; IDA direct assay; IEA electronic annotation

Genes annotated directly (6):
- EPCIP (exosomal polycystin 1 interacting protein): is active in, IBA | located in, IDA PMID:37681898
- HSPD1 (heat shock protein family D (Hsp60) member 1): located in, IEA
- PKD1 (polycystin 1, transient receptor potential channel interacting): located in, IDA PMID:37681898
- PKD2 (polycystin 2, transient receptor potential cation channel): located in, IDA PMID:37681898
- TOMM20 (translocase of outer mitochondrial membrane 20): located in, IEA
- TSPAN9 (tetraspanin 9): located in, IEA
